Organism: Homo sapiens
Source: Harmonizome dataset GO Biological Process Annotations 2023
Set type: biological process
Association: gene-biological process associations from curated gene annotations
Measurement: association by literature curation

Genes (22):
- BMP6 (bone morphogenetic protein 6)
- CACTIN (cactin, spliceosome C complex subunit)
- CARD16 (caspase recruitment domain family member 16)
- CARD8 (caspase recruitment domain family member 8)
- CD180 (CD180 molecule)
- CD36 (CD36 molecule (CD36 blood group))
- CD55 (CD55 molecule (Cromer blood group))
- CX3CL1 (C-X3-C motif chemokine ligand 1)
- DEFB114 (defensin beta 114)
- DEFB118 (defensin beta 118)
- LACRT (lacritin)
- LILRA2 (leukocyte immunoglobulin like receptor A2)
- LTF (lactotransferrin)
- LY86 (lymphocyte antigen 86)
- LY96 (lymphocyte antigen 96)
- NFKBIL1 (NFKB inhibitor like 1)
- PRKCA (protein kinase C alpha)
- SASH1 (SAM and SH3 domain containing 1)
- SCIMP (SLP adaptor and CSK interacting membrane protein)
- SIGIRR (single Ig and TIR domain containing)
- TRIB1 (tribbles pseudokinase 1)
- TRIM5 (tripartite motif containing 5)

Gene set: regulation of lipopolysaccharide-mediated signaling pathway
Any process that modulates the frequency, rate or extent of signaling in response to detection of lipopolysaccharide. (Gene Ontology, GO_0031664)
Link: http://amigo.geneontology.org/amigo/term/GO_0031664
